Organism: Homo sapiens
Source: Harmonizome dataset GO Biological Process Annotations
Set type: biological process
Association: gene-biological process associations from curated gene annotations
Measurement: association by literature curation

Genes (77):
MGARP, ATP1A2, CRH, SSTR1, BCAS3, MSTN, UBE2L3, SRC, STC1, AACS, MYOG, ISL1, ATP1A3, AQP1, MYOD1, ANXA1, NPC1, FBXO32, MDM2, SERPINF1, SMYD3, SERPINB9, SSTR2, ASS1, SSTR4,
MSX2, NR3C1, ATP1A1, NKX3-1, PLAT, ACOD1, CCDC62, IL10, EGR1, WBP2, EGFR, ZNF703, AGTR2, FECH, GPER1, KAT5, AQP4, OCSTAMP, ESR1, RUVBL2, KLF9, TNFRSF1A, ADCYAP1, ELK1, PELP1,
EDN1, SSTR5, URI1, TFAP4, HEY1, H2AZ1, CRHBP, SSTR3, TGFB1, IL6, UCN2, SFRP1, ARG1, CASP9, CCL2, ACVR1, UGT3A2, REST, TRIM63, STAR, MED1, RARA, FLT3, TRIM24, RAMP3,
UGT1A1, AKR1C3

Gene set: cellular response to steroid hormone stimulus
Any process that results in a change in state or activity of a cell (in terms of movement, secretion, enzyme production, gene expression, etc.) as a result of a steroid hormone stimulus. (Gene Ontology, GO_0071383)
Link: http://amigo.geneontology.org/amigo/term/GO:0071383
